Set: cdsn
Organism: Homo sapiens
Source: Harmonizome dataset GeneRIF Biological Term Annotations
Set type: biological term
Association: gene-biological term associations from literature-supported statements describing functions of genes
Measurement: association by literature curation
corneodesmosin. This gene encodes a protein found in corneodesmosomes, which localize to human epidermis and other cornified squamous epithelia. The encoded protein undergoes a series of cleavages during corneocyte maturation. This gene is highly polymorphic in human populations, and variation has been associated with skin diseases such as psoriasis, hypotrichosis and peeling skin syndrome. The gene is located in the major histocompatibility complex (MHC) class I region on chromosome 6. [provided by RefSeq, Dec 2014] (NCBI Entrez Gene Database, 1041)

Genes (3):
- KRT9 (keratin 9)
- CDSN (corneodesmosin)
- LORICRIN (loricrin cornified envelope precursor protein)
